Organism: Homo sapiens
Source: miEAA, GO Annotations indirect mature

microRNAs (79):
hsa-miR-1-3p, hsa-miR-106b-5p, hsa-miR-1184, hsa-miR-1200, hsa-miR-1226-3p, hsa-miR-1249-5p, hsa-miR-1252-5p, hsa-miR-1307-3p, hsa-miR-17-3p, hsa-miR-186-3p, hsa-miR-18a-3p, hsa-miR-18a-5p, hsa-miR-1914-3p, hsa-miR-197-3p, hsa-miR-1976, hsa-miR-218-5p, hsa-miR-26a-5p, hsa-miR-30c-1-3p, hsa-miR-31-3p, hsa-miR-3148, hsa-miR-3200-3p, hsa-miR-320a-3p, hsa-miR-320b, hsa-miR-323a-5p, hsa-miR-324-5p,
hsa-miR-342-5p, hsa-miR-363-5p, hsa-miR-3907, hsa-miR-423-5p, hsa-miR-4299, hsa-miR-4324, hsa-miR-4418, hsa-miR-4456, hsa-miR-4471, hsa-miR-455-3p, hsa-miR-4651, hsa-miR-4662a-3p, hsa-miR-4664-5p, hsa-miR-4668-5p, hsa-miR-4802-3p, hsa-miR-509-3-5p, hsa-miR-509-5p, hsa-miR-5194, hsa-miR-544b, hsa-miR-548ac, hsa-miR-548at-3p, hsa-miR-548ay-3p, hsa-miR-548bb-3p, hsa-miR-548d-3p, hsa-miR-548h-3p,
hsa-miR-548q, hsa-miR-548v, hsa-miR-548z, hsa-miR-570-3p, hsa-miR-6068, hsa-miR-608, hsa-miR-610, hsa-miR-651-3p, hsa-miR-6515-5p, hsa-miR-6737-5p, hsa-miR-6738-5p, hsa-miR-6745, hsa-miR-6747-5p, hsa-miR-6750-5p, hsa-miR-6782-5p, hsa-miR-6783-5p, hsa-miR-6797-5p, hsa-miR-6812-5p, hsa-miR-6819-5p, hsa-miR-6822-5p, hsa-miR-6830-5p, hsa-miR-6845-3p, hsa-miR-6880-5p, hsa-miR-6890-5p, hsa-miR-760,
hsa-miR-7847-3p, hsa-miR-7978, hsa-miR-8059, hsa-miR-876-3p

microRNA set: regulation of viral genome replication (GO:0045069)
